leukodystrophy, childhood-onset, remitting
Homo sapiens, GenCC gene-disease validity submissions

Identifier: MONDO:0859246

Genes (1):
- FBP2 (fructose-bisphosphatase 2): moderate (autosomal dominant, PanelApp Australia) PMID:33977262
